age related macular degeneration 1
Homo sapiens, Alliance of Genome Resources disease annotations

An age related macular degeneration associated with polymorphism in the hemicentin gene (HMCN1) on chromosome 1q25.3-q31.1.

Identifier: DOID:0110014
Synonyms: age related maculopathy 1; ARMD1
Parent terms: is a age related macular degeneration
Evidence codes: IAGP association of genotype and phenotype; IEA electronic annotation

Associated genes (2):
- CRYBA1 (crystallin beta A1): implicated via orthology, IEA based on Cryba1 (Mmu)
- VLDLR (very low density lipoprotein receptor): implicated via orthology, IEA based on Vldlr (Mmu)

Associated genes: implicated, IAGP (4):
APOE, CFHR1, CFHR3, HMCN1
